# maintenance of gastrointestinal epithelium

Organism: Homo sapiens
Source: Harmonizome dataset GO Biological Process Annotations 2025
Set type: biological process
Association: gene-biological process associations from curated gene annotations
Measurement: association by literature curation

Protection of epithelial surfaces of the gastrointestinal tract from proteolytic and caustic digestive agents. (Gene Ontology, GO_0030277)

Genes (20):
CRACD, IL10RA, INAVA, MUC13, MUC2, MUC4, MUC6, NOD2, NR1I2, PBLD, RBP4, SERPINA3, SOX9, SRFBP1, TFF1, TFF2, TFF3, TLR4, TLR9, VSIG1

Link: http://amigo.geneontology.org/amigo/term/GO:0030277
